Organism: Homo sapiens
Source: Alliance of Genome Resources disease annotations
Evidence codes: IAGP association of genotype and phenotype; IEP expression pattern

Associated genes (3):
- CXCL8 (C-X-C motif chemokine ligand 8): implicated, IAGP PMID:22325052
- CXCR2 (C-X-C motif chemokine receptor 2): implicated, IAGP PMID:22325052
- RBP4 (retinol binding protein 4): marker, IEP PMID:20163326

Disease: acute pyelonephritis
Identifier: DOID:559
Parent terms: is a pyelonephritis
